# L-isoleucine transmembrane transporter activity (GO:0015188)

Organism: Mus musculus
Source: miEAA, GO Annotations indirect mature

microRNAs (9):
mmu-miR-149-5p, mmu-miR-324-3p, mmu-miR-329-3p, mmu-miR-342-3p, mmu-miR-3473c, mmu-miR-362-3p, mmu-miR-377-3p, mmu-miR-707, mmu-miR-7b-5p
